Gene set: ANIRACETAM
Species: Homo sapiens
Database: Harmonizome dataset DGIdb Drug Targets 2026
Link: https://dgidb.org/results?searchType=drug&searchTerms=ANIRACETAM
Set type: drug
Association: protein-drug associations by data aggregation and curation
Measurement: association by data aggregation

Genes (9):
- GRIA4 (glutamate ionotropic receptor AMPA type subunit 4)
- GRIA3 (glutamate ionotropic receptor AMPA type subunit 3)
- GRIA1 (glutamate ionotropic receptor AMPA type subunit 1)
- GRIA2 (glutamate ionotropic receptor AMPA type subunit 2)
- HTR2A (5-hydroxytryptamine receptor 2A)
- DRD2 (dopamine receptor D2)
- CYP2C9 (cytochrome P450 family 2 subfamily C member 9)
- CYP2C19 (cytochrome P450 family 2 subfamily C member 19)
- CYP1A2 (cytochrome P450 family 1 subfamily A member 2)
